Organism: Homo sapiens
Source: MSigDB 2026.2.Hs, GO biological process

Members (5):
- ABCC3 (ATP binding cassette subfamily C member 3)
- RALBP1 (ralA binding protein 1)
- SLC50A1 (solute carrier family 50 member 1)
- SLC5A1 (solute carrier family 5 member 1)
- SLC5A2 (solute carrier family 5 member 2)

Gene set: GOBP_GLYCOSIDE_TRANSPORT
glycoside transport
Exact source: GO:1901656
